Organism: Schizosaccharomyces pombe
Source: PomBase single-locus phenotype annotations (part 1 of 5)

Genes whose perturbation gives this phenotype (1781):
- aah3: aah3delta (deletion, cell growth assay) PMID:37787768
- aar2: aar2delta (deletion, cell growth assay) PMID:37787768
- abc4: abc4delta (deletion, cell growth assay) PMID:37787768
- abh1: abh1delta (deletion, cell growth assay) PMID:37787768
- abo2: abo2delta (deletion, cell growth assay) PMID:37787768
- abp2: abp2delta (deletion, cell growth assay) PMID:37787768
- abz2: abz2delta (deletion, cell growth assay) PMID:37787768
- aca1: aca1delta (deletion, cell growth assay) PMID:37787768
- ach1: ach1delta (deletion, cell growth assay) PMID:37787768
- acl2: acl2delta (deletion, cell growth assay) PMID:37787768
- ada1: ada1delta (deletion, cell growth assay) PMID:37787768
- ada2 (SAGA complex subunit Ada2): ada2delta (deletion, cell growth assay) PMID:37787768
- ade9: ade9delta (deletion, cell growth assay) PMID:37787768
- adg2: adg2delta (deletion, cell growth assay) PMID:37787768
- adh1: adh1delta (deletion, cell viability assay) PMID:34984977
- adh4: adh4delta (deletion, cell growth assay) PMID:37787768
- adn2: adn2delta (deletion, cell growth assay) PMID:37787768
- adn3: adn3delta (deletion, cell growth assay) PMID:37787768
- ado1: ado1delta (deletion, cell growth assay) PMID:37787768
- agn1: agn1delta (deletion, cell growth assay) PMID:37787768
- agn2: agn2delta (deletion, cell growth assay) PMID:37787768
- agp3: agp3delta (deletion, cell growth assay) PMID:37787768
- aif1: aif1delta (deletion, cell growth assay) PMID:37787768
- aim18: aim18delta (deletion, cell growth assay) PMID:37787768
- aim41 (mitochondrial aspartyl/glutamyl-tRNA amidotransferase subunit B-related Aim41): aim41delta (deletion, cell growth assay) PMID:37787768
- aip1: aip1delta (deletion, cell growth assay) PMID:37787768
- akr1: akr1delta (deletion, cell growth assay) PMID:37787768
- alg12 (dolichyl-P-Man:Man(7)GlcNAc(2)-PP-dolichyl-alpha-1,6-mannosyltransferase): alg12delta (deletion, cell growth assay) PMID:37787768
- alg6: alg6delta (deletion, cell growth assay) PMID:37787768
- alp14: alp14delta (deletion, cell growth assay) PMID:37787768
- alp31: alp31delta (deletion, cell growth assay) PMID:37787768
- alp7: alp7delta (deletion, cell growth assay) PMID:37787768
- aly1: aly1delta (deletion, cell growth assay) PMID:37787768
- amf1 (transporter Amf1): amf1delta (deletion, cell growth assay) PMID:37787768
- amk2: amk2delta (deletion, cell growth assay) PMID:37787768
- amo1: amo1delta (deletion, cell growth assay) PMID:37787768
- ams1: ams1delta (deletion, cell growth assay) PMID:37787768
- amt1: amt1delta (deletion, cell growth assay) PMID:37787768
- amt2: amt2delta (deletion, cell growth assay) PMID:37787768
- amt3: amt3delta (deletion, cell growth assay) PMID:37787768
- ani2: ani2delta (deletion, cell growth assay) PMID:37787768
- any1: any1delta (deletion, cell growth assay) PMID:37787768
- ape2: ape2delta (deletion, cell growth assay) PMID:37787768
- ape4 (aspartyl metalloaminopeptidase Ape4): ape4delta (deletion, cell growth assay) PMID:37787768
- aph1 (bis(5'-nucleosidyl)-tetraphosphatase): aph1delta (deletion, cell growth assay) PMID:37787768
- apl5: apl5delta (deletion, cell growth assay) PMID:37787768
- apn2: apn2delta (deletion, cell growth assay) PMID:37787768
- aps1 (diadenosine 5',5'''-p1,p6-hexaphosphate hydrolase Aps1): aps1delta (deletion, cell growth assay) PMID:37787768
- apt1 (adenine phosphoribosyltransferase): apt1delta (deletion, cell growth assay) PMID:37787768
- arf6: arf6delta (deletion, cell growth assay) PMID:37787768
- arg12: arg12delta (deletion, cell growth assay) PMID:37787768
- arg3: arg3delta (deletion, cell growth assay) PMID:37787768
- arg4: arg4delta (deletion, cell growth assay) PMID:37787768
- arg5: arg5delta (deletion, cell growth assay) PMID:37787768
- arg7: arg7delta (deletion, cell growth assay) PMID:37787768
- arp1: arp1delta (deletion, cell growth assay) PMID:37787768
- arp42 (SWI/SNF and RSC complex subunit Arp42): arp42delta (deletion, cell growth assay) PMID:37787768
- arp6: arp6delta (deletion, cell growth assay) PMID:37787768
- arp9: arp9delta (deletion, cell growth assay) PMID:37787768
- art1 (arrestin-related substrate adaptor for RhoGEF, Art1): art1delta (deletion, cell growth assay) PMID:37787768
- arv1: arv1delta (deletion, cell growth assay) PMID:37787768
- arz1: arz1delta (deletion, cell growth assay) PMID:37787768
- asl1: asl1delta (deletion, cell growth assay) PMID:37787768
- asr1: asr1delta (deletion, cell growth assay) PMID:37787768
- ast1: ast1delta (deletion, cell growth assay) PMID:37787768
- atd3: atd3delta (deletion, cell growth assay) PMID:37787768
- atg10: atg10delta (deletion, cell growth assay) PMID:37787768
- atg101: atg101delta (deletion, cell growth assay) PMID:37787768
- atg12: atg12delta (deletion, cell growth assay) PMID:37787768
- atg14: atg14delta (deletion, cell growth assay) PMID:37787768
- atg15: atg15delta (deletion, cell growth assay) PMID:37787768
- atg16: atg16delta (deletion, cell growth assay) PMID:37787768
- atg1803: atg1803delta (deletion, cell growth assay) PMID:37787768
- atg20: atg20delta (deletion, cell growth assay) PMID:37787768
- atg22 (vacuolar amino acid transmembrane transporter Atg22): atg22delta (deletion, cell growth assay) PMID:37787768
- atg2402: atg2402delta (deletion, cell growth assay) PMID:37787768
- atg43: atg43delta (deletion, cell growth assay) PMID:37787768
- atg44: atg44delta (deletion, cell growth assay) PMID:37787768
- atg6: atg6delta (deletion, cell growth assay) PMID:37787768
- ath1: ath1delta (deletion, cell growth assay) PMID:37787768
- atp11: atp11delta (deletion, cell growth assay) PMID:37787768
- atp15: atp15delta (deletion, cell growth assay) PMID:37787768
- atp16: atp16delta (deletion, cell growth assay) PMID:37787768
- atp17: atp17delta (deletion, cell growth assay) PMID:37787768
- atp19: atp19delta (deletion, cell growth assay) PMID:37787768
- atp2: atp2delta (deletion, cell growth assay) PMID:37787768
- atp20: atp20delta (deletion, cell growth assay) PMID:37787768
- atp23: atp23delta (deletion, cell growth assay) PMID:37787768
- atp4: atp4delta (deletion, cell growth assay) PMID:37787768
- atp7 (F0-ATPase subunit D): atp7delta (deletion, cell growth assay) PMID:37787768
- avl9: avl9delta (deletion, cell growth assay) PMID:37787768
- avt3: avt3delta (deletion, cell growth assay) PMID:37787768
- avt5: avt5delta (deletion, cell growth assay) PMID:37787768
- bag101: bag101delta (deletion, cell growth assay) PMID:37787768
- bbc1: bbc1delta (deletion, cell growth assay) PMID:37787768
- bcp1: bcp1delta (deletion, cell growth assay) PMID:37787768
- bcs1: bcs1delta (deletion, cell growth assay) PMID:37787768
- bdc1: bdc1delta (deletion, cell growth assay) PMID:37787768
- bdf1: bdf1delta (deletion, cell growth assay) PMID:37787768
- bdf2 (bromodomain-containing protein): bdf2delta (deletion, cell growth assay) PMID:37787768
- bem46: bem46delta (deletion, cell growth assay) PMID:37787768
- bgs2: bgs2delta (deletion, cell growth assay) PMID:37787768
- bgs4: bgs4delta (deletion, cell growth assay) PMID:37787768
- bis1: bis1delta (deletion, cell growth assay) PMID:37787768
- bmt5: bmt5delta (deletion, cell growth assay) PMID:37787768
- bop1 (ubiquitin-protein ligase E3): bop1delta (deletion, cell growth assay) PMID:37787768
- bor1: bor1delta (deletion, cell growth assay) PMID:37787768
- bot1: bot1delta (deletion, cell viability assay) PMID:34984977
- bqt1: bqt1delta (deletion, cell growth assay) PMID:37787768
- bqt2: bqt2delta (deletion, cell growth assay) PMID:37787768
- brc1: brc1delta (deletion, cell growth assay) PMID:37787768
- brl2: brl2delta (deletion, cell growth assay) PMID:37787768
- bsd1: bsd1delta (deletion, cell growth assay) PMID:37787768
- bst1: bst1delta (deletion, cell growth assay) PMID:37787768
- bsu1: bsu1delta (deletion, cell growth assay) PMID:37787768
- btb1: btb1delta (deletion, cell growth assay) PMID:37787768
- btb3: btb3delta (deletion, cell growth assay) PMID:37787768
- btf3 (nascent polypeptide-associated complex beta subunit): btf3delta (deletion, cell growth assay) PMID:37787768
- btn1: btn1delta (deletion, cell growth assay) PMID:37787768
- bub3: bub3delta (deletion, cell growth assay) PMID:37787768
- bye1: bye1delta (deletion, cell growth assay) PMID:37787768
- cao1: cao1delta (deletion, cell growth assay) PMID:37787768
- cao2: cao2delta (deletion, cell growth assay) PMID:37787768
- cap1: cap1delta (deletion, cell growth assay) PMID:37787768
- car2: car2delta (deletion, cell growth assay) PMID:37787768
- cbf12: cbf12delta (deletion, cell growth assay) PMID:37787768
- cbm1: cbm1delta (deletion, cell growth assay) PMID:37787768
- cbp1: cbp1delta (deletion, cell growth assay) PMID:37787768
- cbp3: cbp3delta (deletion, cell growth assay) PMID:37787768
- cbp4: cbp4delta (deletion, cell growth assay) PMID:37787768
- cbp6: cbp6delta (deletion, cell growth assay) PMID:37787768
- cbp7: cbp7delta (deletion, cell growth assay) PMID:37787768
- cbp8: cbp8delta (deletion, cell growth assay) PMID:37787768
- cbs2: cbs2delta (deletion, cell growth assay) PMID:37787768
- ccc2: ccc2delta (deletion, cell growth assay) PMID:37787768
- cce1: cce1delta (deletion, cell growth assay) PMID:37787768
- ccq1: ccq1delta (deletion, cell growth assay) PMID:37787768
- ccs1: ccs1delta (deletion, cell growth assay) PMID:37787768
- cda1: cda1delta (deletion, cell growth assay) PMID:37787768
- cdb4: cdb4delta (deletion, cell growth assay) PMID:37787768
- cdc73: cdc73delta (deletion, cell growth assay) PMID:37787768
- cdd1: cdd1delta (deletion, cell growth assay) PMID:37787768
- cdk11: cdk11delta (deletion, cell growth assay) PMID:37787768
- cds1: cds1delta (deletion, cell growth assay) PMID:37787768
- cdt2: cdt2delta (deletion, cell growth assay) PMID:37787768
- chk1 (protein kinase Chk1): chk1delta (deletion, cell growth assay) PMID:37787768
- cho1: cho1delta (deletion, cell growth assay) PMID:37787768
- cho2: cho2delta (deletion, cell growth assay) PMID:37787768
- chp2: chp2delta (deletion, cell growth assay) PMID:37787768
- chs1: chs1delta (deletion, cell growth assay) PMID:37787768
- chz1: chz1delta (deletion, cell growth assay) PMID:37787768
- cid13: cid13delta (deletion, cell growth assay) PMID:37787768
- cid16: cid16delta (deletion, cell growth assay) PMID:37787768
- cig1: cig1delta (deletion, cell growth assay) PMID:37787768
- cig2: cig2delta (deletion, cell growth assay) PMID:37787768
- cip2: cip2delta (deletion, cell growth assay) PMID:37787768
- cir2 (electron transfer flavoprotein-ubiquinone oxidoreductase): cir2delta (deletion, cell growth assay) PMID:37787768
- cld1: SPAC6G10.03cdelta (deletion, cell growth assay) PMID:37787768
- clp1: clp1delta (deletion, cell growth assay) PMID:37787768
- clr1: clr1delta (deletion, cell growth assay) PMID:37787768
- clr2: clr2delta (deletion, cell growth assay) PMID:37787768
- clr3: clr3delta (deletion, cell growth assay) PMID:37787768
- clr5: clr5delta (deletion, cell growth assay) PMID:37787768
- cmc1: cmc2delta (deletion, cell growth assay) PMID:37787768
- cmc2: cmc1delta (deletion, cell growth assay) PMID:37787768
- cmc4: cmc4delta (deletion, cell growth assay) PMID:37787768
- cmk2: cmk2delta (deletion, cell growth assay) PMID:37787768
- cmr2: cmr2delta (deletion, cell growth assay) PMID:37787768
- cnp3: cnp3delta (deletion, cell growth assay) PMID:37787768
- cnt5: cnt5delta (deletion, cell growth assay) PMID:37787768
- cnt6: cnt6delta (deletion, cell growth assay) PMID:37787768
- coa1: coa1delta (deletion, cell growth assay) PMID:37787768
- coa4: coa4delta (deletion, cell growth assay) PMID:37787768
- coa5: coa5delta (deletion, cell growth assay) PMID:37787768
- coa6 (cytochrome c oxidase subunit VIb related protein): coa6delta (deletion, cell growth assay) PMID:37787768
- coq10: coq10delta (deletion, cell growth assay) PMID:37787768
- coq12: coq12delta (deletion, cell growth assay) PMID:37787768
- coq5: coq5delta (deletion, cell growth assay) PMID:37787768
- coq7: coq7delta (deletion, cell growth assay) PMID:37787768
- coq8: coq8delta (deletion, cell growth assay) PMID:37787768
- cox12: cox12delta (deletion, cell growth assay) PMID:37787768
- cox13: cox13delta (deletion, cell growth assay) PMID:37787768
- cox16: cox16delta (deletion, cell growth assay) PMID:37787768
- cox17: cox17delta (deletion, cell growth assay) PMID:37787768
- cox18: cox18delta (deletion, cell growth assay) PMID:37787768
- cox20: cox20delta (deletion, cell growth assay) PMID:37787768
- cox24: cox24delta (deletion, cell growth assay) PMID:37787768
- cox5: cox5delta (deletion, cell growth assay) PMID:37787768
- cox7 (cytochrome c oxidase subunit VII Cox7): cox7delta (deletion, cell growth assay) PMID:37787768
- cox8: cox8delta (deletion, cell growth assay) PMID:37787768
- cox9: cox9delta (deletion, cell growth assay) PMID:37787768
- cpc2: cpc2delta (deletion, cell growth assay) PMID:37787768
- cph1: cph1delta (deletion, cell growth assay) PMID:37787768
- cpp1: cpp1delta (deletion, cell growth assay) PMID:37787768
- cps3: cps3delta (deletion, cell growth assay) PMID:37787768
- crb2: crb2delta (deletion, cell growth assay) PMID:37787768
- crp79: crp79delta (deletion, cell growth assay) PMID:37787768
- crt10: crt10delta (deletion, cell growth assay) PMID:37787768
- csk1: csk1delta (deletion, cell growth assay) PMID:37787768
- csm1: csm1delta (deletion, cell growth assay) PMID:37787768
- csn1: csn1delta (deletion, cell growth assay) PMID:37787768
- csn4: csn4delta (deletion, cell growth assay) PMID:37787768
- csn5: csn5delta (deletion, cell growth assay) PMID:37787768
- csn71: csn71delta (deletion, cell growth assay) PMID:37787768
- csr102: csr102delta (deletion, cell growth assay) PMID:37787768
- csr103 (sec14 family protein): csr103delta (deletion, cell growth assay) PMID:37787768
- ctf1: ctf1delta (deletion, cell growth assay) PMID:37787768
- ctf18: ctf18delta (deletion, cell growth assay) PMID:37787768
- cti1: cti1delta (deletion, cell growth assay) PMID:37787768
- cti6: cti6delta (deletion, cell growth assay) PMID:37787768
- ctt1 (catalase A): ctt1delta (deletion, cell growth assay) PMID:37787768
- ctu1: ctu1delta (deletion, cell growth assay) PMID:37787768
- ctu2: ctu2delta (deletion, cell growth assay) PMID:37787768
- cue1: cue1delta (deletion, cell growth assay) PMID:37787768
- cue2: cue2delta (deletion, cell growth assay) PMID:37787768
- cwf11: cwf11delta (deletion, cell growth assay) PMID:37787768
- cwf12: cwf12delta (deletion, cell growth assay) PMID:37787768
- cwf14 (regulator Swf14): cwf14delta (deletion, cell growth assay) PMID:37787768
- cwf20: cwf20delta (deletion, cell growth assay) PMID:37787768
- cwh43: cwh43delta (deletion, cell growth assay) PMID:37787768
- cyb502 (cytochrome b5): cyb502delta (deletion, cell growth assay) PMID:37787768
- cyc1: cyc1delta (deletion, cell growth assay) PMID:37787768
- cyc2: cyc2delta (deletion, cell growth assay) PMID:37787768
- cyc3: cyc3delta (deletion, cell growth assay) PMID:37787768
- cyp1: cyp1delta (deletion, cell growth assay) PMID:37787768
- cyp4: cyp4delta (deletion, cell growth assay) PMID:37787768
- cyp8: cyp8delta (deletion, cell growth assay) PMID:37787768
- cys11: cys11delta (deletion, cell growth assay) PMID:37787768
- cyt1: cyt1delta (deletion, cell growth assay) PMID:37787768
- cyt2: cyt2delta (deletion, cell growth assay) PMID:37787768
- dad1: dad1delta (deletion, cell growth assay) PMID:37787768
- dad3: dad3delta (deletion, cell growth assay) PMID:37787768
- dal2: dal2delta (deletion, cell growth assay) PMID:37787768
- dal52: dal52delta (deletion, cell growth assay) PMID:37787768
- dal81: dal81delta (deletion, cell growth assay) PMID:37787768
- dam1: dam1delta (deletion, cell growth assay) PMID:37787768
- dao1: dao1delta (deletion, cell growth assay) PMID:37787768
- dbl1: dbl1delta (deletion, cell growth assay) PMID:37787768
- dbl2: dbl2delta (deletion, cell viability assay) PMID:34984977; dbl2delta (deletion, cell growth assay) PMID:37787768
- dbl8: dbl8delta (deletion, cell growth assay) PMID:37787768
- dbp7: dbp7delta (deletion, cell growth assay) PMID:37787768
- dca7: dca7delta (deletion, cell growth assay) PMID:37787768
- dcd1: dcd1delta (deletion, cell growth assay) PMID:37787768
- dcn1: dcn1delta (deletion, cell growth assay) PMID:37787768
- dcr2: dcr2delta (deletion, cell growth assay) PMID:37787768
- dcw1: dcw1delta (deletion, cell growth assay) PMID:37787768
- ddr48: ddr48delta (deletion, cell growth assay) PMID:37787768
- def1: def1delta (deletion, cell growth assay) PMID:37787768
- deg1: deg1delta (deletion, cell growth assay) PMID:37787768
- der1: der1delta (deletion, cell growth assay) PMID:37787768
- dfg501: dfg501delta (deletion, cell growth assay) PMID:37787768
- dhc1: dhc1delta (deletion, cell growth assay) PMID:37787768
- dhx29: dhx29delta (deletion, cell growth assay) PMID:37787768
- din1: din1delta (deletion, cell growth assay) PMID:37787768
- dld2: dld2delta (deletion, cell growth assay) PMID:37787768
- dlp1: dlp1delta (deletion, cell growth assay) PMID:37787768
- dmc1: dmc1delta (deletion, cell growth assay) PMID:37787768
- dms1: dms1delta (deletion, cell growth assay) PMID:37787768
- dnf2: dnf2delta (deletion, cell growth assay) PMID:37787768
- dni1: dni1delta (deletion, cell growth assay) PMID:37787768
- dot2: dot2delta (deletion, cell growth assay) PMID:37787768
- dph2: dph2delta (deletion, cell growth assay) PMID:37787768
- dpp1: dpp1delta (deletion, cell growth assay) PMID:37787768
- dre4: dre4delta (deletion, cell growth assay) PMID:37787768
- dri1: dri1delta (deletion, cell viability assay) PMID:34984977; dri1delta (deletion, cell growth assay) PMID:37787768
- dsc1: dsc1delta (deletion, cell growth assay) PMID:37787768
- dsc4: dsc4delta (deletion, cell growth assay) PMID:37787768
- dsc5: dsc5delta (deletion, cell growth assay) PMID:37787768
- dsd1: dsd1delta (deletion, cell growth assay) PMID:37787768
- dsk2: dsk2delta (deletion, cell growth assay) PMID:37787768
- dss4: dss4delta (deletion, cell growth assay) PMID:37787768
- dtd1 (D-Tyr-tRNA deacylase): dtd1delta (deletion, cell growth assay) PMID:37787768
- duc2: duc2delta (deletion, cell growth assay) PMID:37787768
- duf89: duf89delta (deletion, cell growth assay) PMID:37787768
- duf8901: duf8901delta (deletion, cell growth assay) PMID:37787768
- duo1: duo1delta (deletion, cell growth assay) PMID:37787768
- dus1: dus1delta (deletion, cell growth assay) PMID:37787768
- dus2: dus2delta (deletion, cell growth assay) PMID:37787768
- dus3: dus3delta (deletion, cell growth assay) PMID:37787768
- eap1: eap1delta (deletion, cell growth assay) PMID:37787768
- ear1 (SPRY domain membrane protein, specificity factor required for ubiquitination Ear1): ear1delta (deletion, cell growth assay) PMID:37787768
- ebs1: esl1delta (deletion, cell growth assay) PMID:37787768
- ecm31: ecm31delta (deletion, cell growth assay) PMID:37787768
- ecm33: ecm33delta (deletion, cell growth assay) PMID:37787768
- ect1: ect1delta (deletion, cell growth assay) PMID:37787768
- edc3 (mRNA-decapping enhancer Edc3): edc3delta (deletion, cell growth assay) PMID:37787768
- efc25: efc25delta (deletion, cell growth assay) PMID:37787768
- efm3: efm3delta (deletion, cell growth assay) PMID:37787768
- efm6: efm6delta (deletion, cell growth assay) PMID:37787768
- efr3: efr3delta (deletion, cell growth assay) PMID:37787768
- eft201 (translation elongation factor 2 eft201): eft201delta (deletion, cell growth assay) PMID:37787768
- eft202: eft202delta (deletion, cell growth assay) PMID:37787768
- egd2: egd2delta (deletion, cell growth assay) PMID:37787768
- egt1: egt1delta (deletion, cell growth assay) PMID:37787768
- egt2: egt2delta (deletion, cell growth assay) PMID:37787768
- eif21: eif21delta (deletion, cell growth assay) PMID:37787768
- elp1: elp1delta (deletion, cell viability assay) PMID:34984977; elp1delta (deletion, cell growth assay) PMID:37787768
- elp2: elp2delta (deletion, cell growth assay) PMID:37787768
- elp3: elp3delta (deletion, cell viability assay) PMID:34984977
- elp5 (elongator complex subunit Elp5): elp5delta (deletion, cell growth assay) PMID:37787768
- elp6 (elongator complex subunit Elp6): elp6delta (deletion, cell viability assay) PMID:34984977
- ely5 (nuclear pore protein Ely5): ely5delta (deletion, cell growth assay) PMID:37787768
- emi5: sdh5delta (deletion, cell growth assay) PMID:37787768
- emp46: emp43delta (deletion, cell growth assay) PMID:37787768
- end3: end3delta (deletion, cell growth assay) PMID:37787768
- eng1: eng1delta (deletion, cell growth assay) PMID:37787768
- eng2: eng2delta (deletion, cell growth assay) PMID:37787768
- eos1: eos1delta (deletion, cell growth assay) PMID:37787768
- erd101: erd101delta (deletion, cell growth assay) PMID:37787768
- erg2 (C-8 sterol isomerase Erg2): erg2delta (deletion, cell growth assay) PMID:37787768
- erg31 (C-5 sterol desaturase Erg31): erg31delta (deletion, cell growth assay) PMID:37787768
- eri1: eri1delta (deletion, cell growth assay) PMID:37787768
- erm1: erm1delta (deletion, cell viability assay) PMID:34984977
- ero11: ero11delta (deletion, cell growth assay) PMID:37787768
- ess1: ess1delta (deletion, cell growth assay) PMID:37787768
- est1: est1delta (deletion, cell growth assay) PMID:37787768
- etf1: etf1delta (deletion, cell growth assay) PMID:37787768
- etf2: etf2delta (deletion, cell growth assay) PMID:37787768
- eti1: eti1delta (deletion, cell growth assay) PMID:37787768
- etr1: etr1delta (deletion, cell growth assay) PMID:37787768
- exg1: exg1delta (deletion, cell growth assay) PMID:37787768
- exo70: exo70delta (deletion, cell growth assay) PMID:37787768
- fah2: fah2delta (deletion, cell growth assay) PMID:37787768
- fan1: fan1delta (deletion, cell growth assay) PMID:37787768
- fas1: fas1delta (deletion, cell growth assay) PMID:37787768
- fau1: fau1delta (deletion, cell growth assay) PMID:37787768
- fbp1: fbp1delta (deletion, cell growth assay) PMID:37787768
- fex1: fex1delta (deletion, cell growth assay) PMID:37787768
- fex2: fex2delta (deletion, cell growth assay) PMID:37787768
- fft1: fft1delta (deletion, cell growth assay) PMID:37787768
- fft2: fft2delta (deletion, cell growth assay) PMID:37787768
- fft3: fft3delta (deletion, cell growth assay) PMID:37787768
- fhl1: fhl1delta (deletion, cell growth assay) PMID:37787768
- fil1: fil1delta (deletion, cell growth assay) PMID:37787768
- fim1 (fimbrin): fim1delta (deletion, cell growth assay) PMID:37787768
- fit1: fit1delta (deletion, cell growth assay) PMID:37787768
- fkh1: fkh1delta (deletion, cell growth assay) PMID:37787768
- fkh2: fkh2delta (deletion, cell growth assay) PMID:37787768
- flx1: flx1delta (deletion, cell growth assay) PMID:37787768
- fma2: fma2delta (deletion, cell growth assay) PMID:37787768
- fmc1: fmc1delta (deletion, cell growth assay) PMID:37787768
- fml1: fml1delta (deletion, cell growth assay) PMID:37787768
- fml2: fml2delta (deletion, cell growth assay) PMID:37787768
- fmo1: fmo1delta (deletion, cell growth assay) PMID:37787768
- fmp40: sel0delta (deletion, cell growth assay) PMID:37787768
- fnp1: fnp1delta (deletion, cell growth assay) PMID:37787768
- fnx1: fnx1delta (deletion, cell growth assay) PMID:37787768
- for3: for3delta (deletion, cell growth assay) PMID:37787768
- fra2: fra2delta (deletion, cell growth assay) PMID:37787768
- fra3: fra3delta (deletion, cell growth assay) PMID:37787768
- frp1: frp1delta (deletion, cell growth assay) PMID:37787768
- frp2: frp2delta (deletion, cell growth assay) PMID:37787768
- fsf1: fsf1delta (deletion, cell growth assay) PMID:37787768
- ftm1: ftm1delta (deletion, cell growth assay) PMID:37787768
- ftm4: ftm4delta (deletion, cell growth assay) PMID:37787768
- fun14: fun14delta (deletion, cell growth assay) PMID:37787768
- fur4: fur4delta (deletion, cell growth assay) PMID:37787768
- fyv4: fyv4delta (deletion, cell growth assay) PMID:37787768
- gal7 (galactose-1-phosphate uridylyltransferase Gal7): gal7delta (deletion, cell growth assay) PMID:37787768
- gap1: gap1delta (deletion, cell growth assay) PMID:37787768
- gas4: gas4delta (deletion, cell growth assay) PMID:37787768
- gcn3: gcn3delta (deletion, cell growth assay) PMID:37787768
- gcn5: gcn5delta (deletion, cell growth assay) PMID:37787768
- gcs1: gcs1delta (deletion, cell growth assay) PMID:37787768
- gcs2: gcs2delta (deletion, cell growth assay) PMID:37787768
- gcv1: gcv1delta (deletion, cell growth assay) PMID:37787768
- gde1: gde1delta (deletion, cell growth assay) PMID:37787768
- gdh1: gdh1delta (deletion, cell growth assay) PMID:37787768
- gdh2: gdh2delta (deletion, cell growth assay) PMID:37787768
- gdt1: gdt1delta (deletion, cell growth assay) PMID:37787768
- gef1 (RhoGEF for Cdc42 (Gef1)): gef1delta (deletion, cell growth assay) PMID:37787768
- gem1: gem1delta (deletion, cell growth assay) PMID:37787768
- gep3: gep3delta (deletion, cell growth assay) PMID:37787768
- get1: get1delta (deletion, cell growth assay) PMID:37787768
- get4: get4delta (deletion, cell growth assay) PMID:37787768
- gga21: gga21delta (deletion, cell growth assay) PMID:37787768
- ggt2: ggt2delta (deletion, cell growth assay) PMID:37787768
- ght1: ght1delta (deletion, cell growth assay) PMID:37787768
- ght3 (plasma membrane gluconate:proton symporter Ght3): ght3delta (deletion, cell growth assay) PMID:37787768

Phenotype: resistance to egtazic acid
An increased chemical resistance phenotype observed in the vegetative growth phase of the life cycle in which cells grow in the presence of a higher concentration of egtazic acid than normal.
Identifier: FYPO:0009038
Synonyms: resistance to egtazic acid during vegetative growth; resistant to egtazic acid
Parent terms: is a increased resistance to chemical during vegetative growth
